Gene list: PMC10248509-Data Sheet 5.CSV--Autophagy AND GSE58294 DE-genes AND GSE41177 DE-Genes NOT GSE66724 DE-Genes NR4A2
Species: Homo sapiens
Database: Enrichr library Rummagene transcription factors
Study: PMC10248509, GSE58294, GSE41177, GSE66724
Set type: gene sets mined from supplementary tables of open-access papers
Resource: https://rummagene.com/

Genes (116):
AMBRA1 APOL1 APOL2 ARSB ATF6 ATG16L1 ATG3 ATG4A ATG4D ATG7 ATG9A ATIC BAG1 BAK1 BAX BCL2 BCL2L1 BID BIRC5 CALCOCO2 CAMKK2 CANX CAPN1 CAPN10 CAPN2
CAPNS1 CASP1 CASP4 CASP5 CASP8 CCR2 CD46 CDKN2A CFLAR CHMP2B CHMP4B CHMP4BP1 DAPK1 DDIT3 DNAJB9 DRAM1 EDEM1 EIF2AK2 EIF2S1 EIF4G1 ERBB2 ERN1 FADD FAS FKBP1B
FOXO3 GABARAP GABARAPL1 GABARAPL2 GABARAPL3 GNAI3 HGS HIF1A HSP90AB1 HSP90AB3P IKBKB IKBKE ITGB1 ITPR1 KIF5B LAMP1 LAMP2 MAP2K7 MAPK8 MAPK9 MBTPS2 NAMPT NBR1 NFE2L2 NFKB1
NLRC4 NPC1 NRG1 P4HB PELP1 PPP1R15A PRKAB1 PRKAR1A PRKN RAB11A RAB1A RAB24 RAB7A RAC1 RAF1 RELA RGS19 RPS6KB1 SAR1A SERPINA1 SESN2 SH3GLB1 SPNS1 SQSTM1 ST13
ST13P4 ST13P5 STK11 TM9SF1 TP53 TSC1 ULK1 USP10 UVRAG VAMP3 VAMP7 VEGFA WDFY3 WIPI1 WIPI2 ZFYVE1
